microRNA set: chondroitin 6-sulfotransferase activity (GO:0008459)
Species: Homo sapiens
Database: miEAA, GO Annotations indirect mature

microRNAs (17):
- hsa-miR-515-5p
- hsa-miR-635
- hsa-miR-6774-5p
- hsa-miR-519e-5p
- hsa-miR-6131
- hsa-miR-4674
- hsa-miR-26b-5p
- hsa-miR-3663-5p
- hsa-miR-6848-3p
- hsa-miR-6843-3p
- hsa-miR-5695
- hsa-miR-4437
- hsa-miR-98-5p
- hsa-miR-122-5p
- hsa-miR-3620-5p
- hsa-miR-519d-5p
- hsa-miR-1587
